GO term: GTP cyclohydrolase I activity
Species: Xenopus laevis
Database: Gene Ontology annotations
Description: Catalysis of the reaction: GTP + H2O = 7,8-dihydroneopterin 3'-triphosphate + formate + H+.
Identifier: GO:0003934
Parent terms: is a GTP cyclohydrolase activity
Aspect: molecular function
Evidence codes: IEA electronic annotation

Genes annotated directly (2):
- gch1.L (GTP cyclohydrolase 1 L homeolog): enables, IEA
- gch1.S (GTP cyclohydrolase 1 S homeolog): enables, IEA
